Organism: Schizosaccharomyces pombe
Source: Gene Ontology annotations
Aspect: biological process
Evidence codes: IMP mutant phenotype

Genes annotated directly (1):
- phx1 (DNA-binding transcription factor, stationary phase-specific Phx1): involved in, IMP PMID:25102102

GO term: positive regulation of glycolytic fermentation to ethanol
Any process that activates or increases the frequency, rate or extent of glucose catabolic process to ethanol.
Identifier: GO:2001172
Synonyms: positive regulation of ethanol fermentation; positive regulation of glucose fermentation to ethanol
Parent terms: is a positive regulation of catabolic process; is a positive regulation of small molecule metabolic process; is a regulation of glycolytic fermentation to ethanol
Regulates: positively regulates pyruvate fermentation to ethanol
